# regulation of synaptic transmission, glutamatergic

Organism: Rattus norvegicus
Source: Gene Ontology annotations
Aspect: biological process
Evidence codes: IBA biological aspect of ancestor; IDA direct assay; IEA electronic annotation; IMP mutant phenotype; ISO sequence orthology; ISS sequence or structural similarity; NAS non-traceable author statement

Any process that modulates the frequency, rate or extent of glutamatergic synaptic transmission, the process of communication from a neuron to another neuron across a synapse using the neurotransmitter glutamate.

Genes annotated directly (18):
- Ucn (urocortin): involved in, IDA PMID:15102917
- Disc1 (DISC1 scaffold protein): acts upstream of or within, IMP PMID:24706880
- Grm2 (glutamate metabotropic receptor 2): involved in, NAS PMID:15993439; IBA
- Grm1 (glutamate metabotropic receptor 1): involved in, IDA PMID:11530226; IBA
- Gria2 (glutamate ionotropic receptor AMPA type subunit 2): involved in, IMP PMID:9697854
- Cnr1 (cannabinoid receptor 1): involved in, IMP PMID:19725112
- Syt1 (synaptotagmin 1): involved in, ISS (occurs in hippocampal neuron); IEA; ISO
- Mapk8ip2 (mitogen-activated protein kinase 8 interacting protein 2): involved in, IEA; ISO
- Homer1 (homer scaffold protein 1): involved in, ISS; IBA
- Pnoc (prepronociceptin): involved in, IMP PMID:24169802
- Lrrk2 (leucine-rich repeat kinase 2): involved in, ISS (occurs in striatum neuron); IEA; ISO
- Fxr1 (FMR1 autosomal homolog 1): involved in, ISS; ISO
- Plppr4 (phospholipid phosphatase related 4): involved in, ISS; ISO
- Prkaca (protein kinase cAMP-activated catalytic subunit alpha): involved in, IDA PMID:12562968
- Nlgn3 (neuroligin 3): involved in, ISS; ISO
- Ophn1 (oligophrenin 1): acts upstream of or within, ISO | involved in, IBA
- Rnf167 (ring finger protein 167): involved in, ISS; IEA; ISO
- Tprg1l (tumor protein p63 regulated 1-like): involved in, IMP PMID:26212709

Genes annotated directly: involved in, ISO (5):
- Cdk5 (cyclin-dependent kinase 5)
- Cln3 (CLN3 lysosomal/endosomal transmembrane protein, battenin)
- Dkk1 (dickkopf WNT signaling pathway inhibitor 1)
- Mef2c (myocyte enhancer factor 2C)
- Mir142 (microRNA 142)

Genes annotated directly: acts upstream of or within, ISO (4):
Serpine2, Psen1, Frrs1l, Dgki

Genes annotated directly: involved in, IBA (8):
- Grm3 (glutamate metabotropic receptor 3)
- Grm4 (glutamate metabotropic receptor 4)
- Grm5 (glutamate metabotropic receptor 5)
- Grm6 (glutamate metabotropic receptor 6)
- Grm7 (glutamate metabotropic receptor 7)
- Grm8 (glutamate metabotropic receptor 8)
- Homer2 (homer scaffold protein 2)
- Homer3 (homer scaffold protein 3)

Further genes annotated to more specific terms (59):
Adcyap1, Adora1, Adora2a, Atad1, Cacng2, Cacng3, Cacng4, Cacng5, Cacng7, Cacng8, Cckbr, Ccl2, Ccr2, Drd1, Drd2, Drd3, Dtnbp1, Egfr, Glul, Gria4, Grik1, Grik2, Grik3, Grin1, Grin2a,
Grin2b, Grin2c, Grin2d, Hdac6, Htr1b, Htr2a, Iqsec2, Kmo, Mdga2, Myo5a, Ngfr, Nlgn1, Nlgn2, Nps, Npy2r, Nrxn1, Ntrk1, Ntrk2, Oxtr, Pla2g6, Prkn, Ptger2, Ptgs2, Ptk2b, Rab3gap1,
Reln, Ror2, Shank2, Shank3, Slc38a2, Snap25, Stxbp1, Tnr, Tshz3

Identifier: GO:0051966
Parent terms: is a modulation of chemical synaptic transmission
Regulates: regulates synaptic transmission, glutamatergic
Child terms with annotated genes: negative regulation of synaptic transmission, glutamatergic (14); positive regulation of synaptic transmission, glutamatergic (45); regulation of glutamate secretion, neurotransmission (8)
